Organism: Homo sapiens
Source: Biocyc, Enrichment Map gene sets

Genes (12):
- DHCR24 (24-dehydrocholesterol reductase)
- DHCR7 (7-dehydrocholesterol reductase)
- EBP (EBP cholestenol delta-isomerase)
- FDFT1 (farnesyl-diphosphate farnesyltransferase 1)
- HSD17B7 (hydroxysteroid 17-beta dehydrogenase 7)
- KCNH7 (potassium voltage-gated channel subfamily H member 7)
- LBR (lamin B receptor)
- LSS (lanosterol synthase)
- NSDHL (NAD(P) dependent 3-beta-hydroxysteroid dehydrogenase NSDHL)
- SC5D (sterol-C5-desaturase)
- SQLE (squalene epoxidase)
- TM7SF2 (transmembrane 7 superfamily member 2)

Pathway: cholesterol biosynthesis II (via 24,25-dihydrolanosterol)
Identifier: PWY66-3
